Gene list: Transcriptionally active chromatin
Species: Homo sapiens
Database: Enrichr library Jensen COMPARTMENTS
Set type: proteins located in a subcellular compartment
Resource: http://compartments.jensenlab.org/

Genes (20):
- AFF4 (ALF transcription elongation factor 4)
- BCAS3 (BCAS3 microtubule associated cell migration factor)
- CTR9 (CTR9 component of Paf1/RNA polymerase II complex)
- ELL (elongation factor for RNA polymerase II)
- ESR1 (estrogen receptor 1)
- EXOSC10 (exosome component 10)
- EXOSC4 (exosome component 4)
- EXOSC5 (exosome component 5)
- H1-2 (H1.2 linker histone, cluster member)
- H2AB1 (H2A.B variant histone 1)
- H2AB3 (H2A.B variant histone 3)
- ICE1 (interactor of little elongation complex ELL subunit 1)
- ICE2 (interactor of little elongation complex ELL subunit 2)
- PADI2 (peptidyl arginine deiminase 2)
- PELP1 (proline, glutamate and leucine rich protein 1)
- PSIP1 (PC4 and SRSF1 interacting protein 1)
- SKIC3 (SKI3 subunit of superkiller complex)
- SKIC8 (SKI8 subunit of superkiller complex)
- SUPT6H (SPT6 homolog, histone chaperone and transcription elongation factor)
- ZC3H8 (zinc finger CCCH-type containing 8)
